Organism: Homo sapiens
Source: Enrichr library Rare Diseases GeneRIF ARCHS4 Predictions
Set type: genes associated with a disease
Resource: https://www.ncbi.nlm.nih.gov/gene/about-generif

Genes (200):
MYO9B TP63 TBC1D2 FURIN LAD1 TPD52L2 PTHLH SZRD1 LAMB3 CNOT12 SURF4 NUCB1 MYO1B KRT17 COL7A1 GALNT2 GJB3 LASP1 CTDSP1 S100A11 AHNAK2 FLII TAGLN2 SERPINB5 MYH9
RXRA SLC16A3 SERINC2 GRN SFN CAPN2 TCIRG1 TOR4A TGFBR2 TFE3 KRT6B PLXNB2 GJB2 LIMA1 BNC1 ENG EXT2 SEC61A1 UPF1 CAPN1 PDLIM7 FAM120A TINAGL1 PIEZO1 MSN
SLC10A3 CLTB ITPR3 VCL PKP3 EHD4 FGFBP1 COL17A1 SEMA4B INF2 ERF MINK1 LAMA3 GJB5 FLNA ARAP1 SLC12A4 CHPF2 KLK5 PXN PLEC EHBP1L1 SDC1 RAB5C TMBIM1
NECTIN1 ZDHHC5 MST1R BCL9L SH3BP1 IGFL3 LAMP1 RRBP1 TLN1 WDR1 CKAP4 ADAM9 ANXA8 RPS6KA4 CYFIP1 MAPKAPK2 EPHA2 GPR87 PNLIPRP3 ANO6 SHC1 HDAC7 F3 LAMC2 ESYT1
JUP MICALL1 MMP14 MOGS GAS2L1 CD109 SEPTIN9 SEMA3F ISY1-RAB43 PPP1R18 TRIM29 ANXA11 ITGB6 LMNA ITGB5 GNB2 RHOC TMEM127 TNFRSF1A ABCC1 LTBP2 CAST MVP CD151 IRF6
ADGRF4 EHD2 MARVELD1 MEGF6 SDF4 MMP10 PLCB3 NDST1 CAV1 KRT75 MYO1E SACK1G ZYX FN1 MYOF SLC9A1 ITGA3 IFFO2 GNAI2 STAT6 GIPC1 DNM2 TPM4 ITGB4 SNX33
ITGB1 TNS4 LRP10 KIRREL1 FLNB CAVIN1 MYO1C PPARD NIBAN2 CAPZB RAB35 ALS2CL RRAS NFE2L1 DSC3 ECE1 ELF4 ACTN1 EFHD2 ADAM15 CPA4 CAPNS1 KRT5 ACTN4 RARG
MGAT4B MGAT1 KLF16 ITGA6 BCAR1 ITGA2 NCOR2 KRT6A DSG3 KRT14 BMP1 KCTD11 SMTN MRC2 PNPLA6 TUBB6 CDH3 AREG PERP VASP CLCA2 SBNO2 ANXA8L1 TAX1BP3 CNN2

Gene list: Kindler syndrome
